Organism: Homo sapiens
Source: Enrichr library Virus-Host PPI P-HIPSTer 2020
Set type: human proteins that interact, or are predicted to interact, with a virus or viral protein
Resource: http://phipster.org/

Genes (9):
SFN, YWHAE, YWHAZ, YWHAQ, GRB2, SRC, YWHAH, YWHAB, YWHAG

Set: Lake Victoria marburgvirus - Leiden virion protein 40 (gene: VP40)
